Therapeutic Target Database, clinical trial target

Drugs by highest clinical status
Phase 3: ASP-2151 (inhibitor)
Phase 2: BAY 57-1293 (inhibitor)

Function: Component of the helicase/primase complex. Unwinds the DNA at the replication forks and generates single-stranded DNA for both leading and lagging strand synthesis. The primase synthesizes short RNA primers on the lagging strand that the polymerase presumably elongates using dNTPs. The primase-associated factor has no known catalytic activity in the complex and may serve to facilitate the formation of the replisome by directly interacting with the origin-binding protein and the polymerase.
Class: Acid anhydrides hydrolase
Synonyms: Primase-associated factor; HEPA; DNA helicase/primase complex-associated protein
Gene: HSV UL8
Target: Herpes simplex virus Helicase-primase (HSV UL8)
